Set: WP_JAK_STAT_SIGNALING_AND_ARTD_FAMILY_MEMBERS
Species: Homo sapiens
Database: MSigDB 2026.2.Hs, WikiPathways
Description: JAK STAT signaling and ARTD family members
Exact source: WP5528

Members (14):
- PARP14 (poly(ADP-ribose) polymerase family member 14)
- STAT6 (signal transducer and activator of transcription 6)
- BTRC (beta-transducin repeat containing E3 ubiquitin protein ligase)
- PARP1 (poly(ADP-ribose) polymerase 1)
- DTX3L (deltex E3 ubiquitin ligase 3L)
- STAT1 (signal transducer and activator of transcription 1)
- SKP1 (S-phase kinase associated protein 1)
- RBX1 (ring-box 1)
- PARP9 (poly(ADP-ribose) polymerase family member 9)
- PARP11 (poly(ADP-ribose) polymerase family member 11)
- HDAC2 (histone deacetylase 2)
- HDAC3 (histone deacetylase 3)
- STAT3 (signal transducer and activator of transcription 3)
- CUL1 (cullin 1)
